SLC38A6 (Homo sapiens): relations recorded in curated interaction databases

SLC38A6 interacts with APOB (BioGRID) [PMID 26186194]; CYB5A (BioGRID) [PMID 26186194]; EDIL3 (BioGRID) [PMID 33961781]; ELAVL1 (BioGRID) [PMID 19322201]; GDA (BioGRID) [PMID 33961781]; MTCH2 (BioGRID) [PMID 26186194]; MUCL1 (BioGRID) [PMID 26186194, 33961781]; NPLOC4 (BioGRID) [PMID 26186194]; RBFOX3 (BioGRID) [PMID 26186194]; TF (IntAct/BioGRID) [PMID 26186194, 28514442, 33961781]; TRARG1 (BioGRID) [PMID 32296183]; USP7 (BioGRID) [PMID 36243803]; ZG16B (BioGRID) [PMID 26186194].